Gene list: Pantoprazole
Species: Homo sapiens
Database: Harmonizome dataset DrugBank Drug Targets
Description: A member of the class of benzimidazoles that is 1H-benzimidazole substituted by a difluoromethoxy group at position 5 and a [(3,4-dimethoxypyridin-2-yl)methyl]sulfinyl group at position 2. (Chemical Entities of Biological Interest Ontology, CHEBI_7915)
Link: http://www.drugbank.ca/drugs/DB00213
Set type: drug
Association: protein-drug associations by manual literature curation
Measurement: association by literature curation

Genes (8):
- CYP1A2 (cytochrome P450 family 1 subfamily A member 2)
- ATP4A (ATPase H+/K+ transporting subunit alpha)
- ABCB1 (ATP binding cassette subfamily B member 1)
- SLCO1B1 (solute carrier organic anion transporter family member 1B1)
- CYP3A4 (cytochrome P450 family 3 subfamily A member 4)
- CYP2C9 (cytochrome P450 family 2 subfamily C member 9)
- ABCG2 (ATP binding cassette subfamily G member 2 (JR blood group))
- CYP2C19 (cytochrome P450 family 2 subfamily C member 19)
